Tumor cells, Pancreas
Mus musculus, singleCellBase

Subtypes: PEMT tumor cells; EMT tumor cells
Papers: Single-Cell RNA Sequencing Reveals Stromal Evolution into LRRC15+ Myofibroblasts as a Determinant of Patient Response to Cancer Immunotherapy
Tissue: Pancreas

Markers, PMID 31699795 (2):
Krt18 Krt8

Markers, PMID 31699795 (2):
- Crabp2 (cellular retinoic acid binding protein II)
- Crabp1 (cellular retinoic acid binding protein I)
